Organism: Mus musculus
Source: MSigDB 2026.2.Mm, Mammalian Phenotype Ontology

Members (186):
Adam17, Adora2b, Ahr, Apba3, Arid5a, Arrb2, Ash1l, Atp7b, B2m, Bbs12, Brd2, C1qtnf4, C3, Cav1, Cbs, Ccl2, Cd14, Cd19, Cd209d, Cd44, Cd47, Cebpb, Cfhr1, Chrna7, Clic4,
Cpb2, Crebbp, Cux1, Cyrib, Dusp1, Dusp11, Dusp22, Egr1, Elf4, Enpp2, F3, Fam3d, Fasl, Ffar2, Fibcd1, Flt3, Fos, Foxn1, Foxo1, Foxp3, Gkn2, Gpr101, Gt(ROSA)26Sor, Hck, Hectd3,
Hnrnpd, Htr2c, Htra2, Icam1, Ier3, Ifi204, Ifi35, Ifit2, Ifngr1, Il10, Il10ra, Il18, Il1r1, Il22, Il27ra, Il36g, Il6ra, Irak2, Irak4, Irf5, Itgal, Itln1, Lacc1, Lat2, Ldlr,
Lep, Lgmn, Lif, Lrrc19, Lrrc25, Lrrc8e, Lta, Maged1, Mapkapk2, Marchf2, Mavs, Mbl1, Mcpt1, Mefv, Mep1a, Mertk, Mif, Mir146, Ms4a7, Msmp, Mstn, Mvk, Myd88, N4bp1, Ncoa3,
Nfe2l2, Nfil3, Nfkbia, Nfkbib, Ngfr, Nkg7, Nlrc3, Nlrp3, Nmi, Nod2, Npy1r, Osmr, Parg, Parp1, Pcsk1, Pde4d, Peli1, Pglyrp2, Pilrb1, Prdx5, Prf1, Prkce, Psmb10, Rab27a, Ramp1,
Rc3h1, Relb, Rhbdf2, Runx3, S100a9, Sarm1, Sectm1a, Sgms1, Sh3bp2, Siglec1, Sike1, Sirt3, Slamf6, Slc2a6, Smpdl3b, Snrnp40, Snx8, Sod1, Sort1, Spon2, Sra1, Stat6, Sting1, Stk38, Stx11,
Tbc1d23, Tbk1, Tbx21, Thbd, Ticam1, Tlr2, Tlr3, Tlr4, Tlr7, Tmem106a, Tmem268, Tnf, Tnfaip8l2, Tnfrsf1a, Tnfrsf1b, Tradd, Traf2, Trem2, Trex1, Trim21, Trim29, Trim38, Trim41, Trim8, Trp53,
Twist2, Ube2s, Unc93b1, Uvrag, Vdr, Wwp2, Xaf1, Zc3h12a, Zdhhc1, Zdhhc2, Znfx1

Gene list: MP_ABNORMAL_TUMOR_NECROSIS_FACTOR_LEVEL
deviation from the normal levels of a serum glycoprotein produced by activated macrophages and NK cells and involved in initiating local inflammatory responses, particularly by its action on the endothelium of local blood vessels; its actions result in increased vascular permeability and induction of expression of adhesion molecules on the endothelium
Exact source: MP:0008752
